# NONHSAG043672

Organism: Homo sapiens
Source: miEAA, NPInter mature

microRNAs (8):
hsa-miR-193b-3p, hsa-miR-216a-3p, hsa-miR-330-3p, hsa-miR-499a-3p, hsa-miR-320b, hsa-miR-320c, hsa-miR-320d, hsa-miR-4429
